# cellular response to jasmonic acid stimulus (GO:0071395)

Organism: Homo sapiens
Source: miEAA, GO Annotations indirect mature

microRNAs (3):
hsa-miR-155-5p hsa-miR-193b-3p hsa-miR-98-5p
